CEM
Caenorhabditis elegans, WormBase anatomy annotations

Neuron class of four male-specific neurons associated with cephalic sensilla.

Identifier: WBbt:0005246
Parent terms: is a male-specific; is a sensory neuron; is a head neuron
Child terms with annotated genes: CEMVR (34); CEMVL (33); CEMDR (34); CEMDL (34)

Genes expressed here (1):
- tba-6 (Tubulin alpha chain): WBPaper00050953 | enriched, WBPaper00049001

Genes expressed here: enriched, WBPaper00049001 (330):
M88.3, nssp-14, F13H8.6, Y26D4A.5, nhr-45, acc-4, lgc-20, Y44A6D.6, dlk-1, nssp-38, rgs-1, act-5, glb-28, nlp-48, ZC21.10, tag-180, clc-31, cwp-1, ant-1.1, F54C9.7, sad-1, T23F2.3, C35A11.3, gtnt-10, nssp-24,
ptp-8, cutl-15, F38B6.8, famh-161, cpx-1, T04F8.3, dyf-2, elmd-1, K08F8.7, F38A1.15, nssp-82, nekl-1, flp-14, clec-164, clec-188, fipr-7, F28E10.1, nlp-61, T14G11.1, C44F1.1, ncs-2, flp-22, peli-1, H11E01.3, ins-17,
T09D3.9, trf-2, tpan-1, asic-2, pacl-1, mapk-15, clec-113, bre-2, C24A3.1, jnk-1, C56E10.3, T02H6.7, parg-2, cwp-3, T01G6.1, txt-19, unc-7, Y44A6D.5, unc-41, ZC487.1, E02A10.3, ddn-3, nssp-60, flp-34, flp-16,
gst-37, T04F8.9, cil-7, Y17G9B.11, C08E3.13, snt-1, C18F10.2, ift-81, rund-1, clec-255, C03H5.6, F31F4.17, fbxb-69, egl-21, F31F7.2, nlp-10, str-183, tat-6, F15H10.7, F01E11.3, osm-12, osta-1, gst-28, C09G1.4, Y75B8A.33,
F49C5.7, C41G7.7, pals-19, nhr-54, cwp-5, C24A3.2, maph-9, Y50D4B.1, egas-4, clec-114, nhx-8, nssp-15, dgk-1, pghm-1, fipr-1, nlp-43, C03C10.7, paml-2, twk-2, npr-27, B0496.11, pmk-1, bbs-1, fut-5, rab-28,
ccpp-6, paml-1, F28H6.7, ddn-2, myrf-1, Y97E10C.1, trx-5, ift-139, dyf-5, drn-1, nlf-1, swt-4, lag-2, Y38E10A.2, sbt-1, F28F9.3, ric-4, T08G11.3, cyp-33E2, wdr-60, iglr-3, npr-43, srt-6, fkh-8, C05D12.7,
snt-4, E02H9.6, H03A11.2, K04F10.2, mec-8, C56E6.4, W05H12.1, ckb-1, pkd-2, pgal-1, egas-1, R102.1, ptl-1, R102.2, zip-2, cyp-34A3, unc-44, nrsn-1, znf-474, nssp-71, srr-7, K02F2.5, osta-2, C49F8.1, cah-1,
flp-13, ZK380.2, fbxa-67, tppp-1, mig-39, C35D10.12, nhr-70, cng-1, cgef-1, talp-3, unc-11, wdr-31, sup-37, C08E3.1, nlp-18, F58F9.4, rimb-1, Y17D7B.10, elo-9, F15E6.9, cha-1, egl-3, F59B8.1, ttll-11, cwp-4,
tmem-132, nphp-4, CC8.3, flp-11, npr-44, dyn-1, nlp-16, T02E1.8, F59A6.3, nlp-1, nlp-57, eef-1A.2, F54G2.1, egas-3, B0303.14, ser-5, W05B5.1, nssp-59, C33A12.4, lov-1, F13B6.3, C14H10.3, rom-2, cepr-104.3, nssp-75,
snt-6, lec-10, C13F10.6, daf-19, cpx-2, F02C12.2, tbx-2, dyf-19, gem-1, C44B11.1, best-9, fbxa-100, F26C11.3, dop-5, daf-5, F54B8.4, clec-194, cwp-2, W07G1.1, cah-6, srw-86, F57C7.4, Y53G8AL.3, Y43F8B.10, blos-8,
trf-1, nssp-81, K07C11.10, mks-3, flp-19, T06D8.2, F28F9.2, rgs-4, clec-179, ctdh-1, che-10, nssp-17, rab-3, F40F8.12, cutl-29, T28B4.2, daf-37, aex-3, ZC581.9, mihp-1, flp-5, flp-20, pugs-4, del-4, flp-27,
nekl-4, nssp-70, irk-1, T10B5.4, T05F1.7, pde-3, flp-17, nssp-67, lec-9, C09G1.2, osm-5, F14D7.12, ida-1, F10E7.9, kin-29, ndrr-2, C49G7.12, W04G3.5, K08C9.5, pde-4, cab-1, lgc-41, cka-2, ZK563.2, T24A6.7,
R02E12.5, egl-18, str-79, F02E11.7, nssp-28, T04A8.18, nlp-51, cfi-1, clip-1, ergi-1, frm-8, tmem-145, T27F6.6, Y54G2A.26, mfsd-6, F49C5.12, cdkl-1, dyf-18, tbb-4, glc-4, C34F6.10, cla-1, casy-1, unc-54, Y41E3.6,
prhg-1, nlp-47, rgef-1, amt-3, klp-6

Further genes annotated to more specific terms (20):
- dmsr-12 (G-protein coupled receptors family 1 profile domain-containing protein)
- unc-17 (Vesicular acetylcholine transporter unc-17)
- nphp-2 (ANK_REP_REGION domain-containing protein)
- srg-5 (Serpentine receptor class gamma-5)
- osm-6 (Intraflagellar transport protein 52 C-terminal domain-containing protein)
- srw-97 (G-protein coupled receptors family 1 profile domain-containing protein)
- nphp-1 (Nephrocystin-1-like protein)
- osm-3 (Osmotic avoidance abnormal protein 3)
- ccpp-1 (Cytosolic carboxypeptidase 1)
- mcm-3 (DNA replication licensing factor MCM3)
- stam-1 (Signal transducing adapter molecule 1)
- atp-2 (ATP synthase subunit beta, mitochondrial)
- srd-32 (Serpentine receptor class delta-32)
- ceh-30 (Homeobox protein ceh-30)
- sid-2 (Systemic RNA interference defective protein 2)
- unc-86 (Transcription factor unc-86)
- osm-9 (Ion transport domain-containing protein)
- cho-1 (High-affinity choline transporter 1)
- gpa-15 (Guanine nucleotide-binding protein alpha-15 subunit)
- enpp-1 (Ectonucleotide pyrophosphatase/phosphodiesterase C27A7.1;NUC domain-containing protein)
